Organism: Caenorhabditis elegans
Source: WormEnrichr library RNAi Phenotypes WormBase 2018
Set type: genes associated with a phenotype

Genes (181):
kin-19, cep-1, clec-149, atad-3, ppk-1, ser-3, ifg-1, pod-1, iff-1, dyn-1, tfg-1, gla-3, vtip-1, Y51A2A.4, npp-20, spk-1, C16C8.14, nspb-3, F49F1.11, ify-1, cct-6, agef-1, F28A10.1, atp-1, F49F1.18,
thoc-2, nhr-25, nspb-1, C36A4.4, clec-207, F21D12.2, vha-17, arp-11, cmd-1, rab-5, dcr-1, vha-10, mua-3, atp-4, rnr-1, C14C11.4, vha-19, rad-51, C16C8.20, nspb-4, chc-1, tat-5, tbg-1, unc-32, pmk-3,
pcn-1, cpb-3, trpp-3, crn-4, pap-1, sly-1, emc-2, let-502, tbx-33, nhr-112, cap-1, nud-1, cct-1, vha-13, F35C5.3, cyn-13, lgc-46, ccm-3, atp-3, copd-1, T02H6.3, cdc-26, rmd-1, egg-1, ints-6,
C56A3.8, crn-6, gfat-1, F49F1.10, F22G12.3, hrpr-1, oma-1, mrps-10, acs-1, T04A8.7, ZC376.8, algn-2, pgm-3, ZK686.3, sca-1, zhit-1, snr-1, rme-8, F46A8.4, efr-3, rpn-6.1, rfp-1, gld-3, K11D12.6, gck-1,
icd-1, tpxl-1, crn-2, rnr-2, T01C3.11, hel-1, epi-1, tomm-40, Y54F10AR.1, rad-50, mfsd-13.2, scc-2, rike-1, C11E4.6, let-526, nuc-1, ugt-35, vha-4, gldi-6, rpoa-2, vha-1, nspb-5, xnp-1, srlf-35, cogc-2,
erfa-3, Y32G9B.1, W09C3.3, ints-4, K10F12.6, F46A8.3, pat-10, F01G10.9, slc-36.3, nspb-2, bmk-1, bub-1, perm-1, etc-1, abtm-1, clec-208, R186.3, sec-61.A, cars-1, ZC247.1, mev-1, vha-12, mpz-4, cps-6, cct-5,
R05D3.8, sna-3, Y23H5A.2, plk-1, R186.8, ape-1, ugt-34, gst-5, etr-1, ced-9, gfat-2, spcs-1, crn-1, vha-9, cwf-19L2, syx-5, pat-3, let-754, sec-23, misc-1, nssp-34, crn-5, rpl-3, F26C11.3, vab-15,
crn-3, paa-1, dhc-3, knl-2, nhr-181, tat-1

Gene list: apoptosis variant WBPhenotype:0000730
